Relations of Homo sapiens TAF13 in curated interaction databases, through Pathway Commons

TAF13 interacts with BRD2 (BioGRID) [PMID 31753913]; CERK (IntAct/BioGRID) [PMID 26496610]; CPSF1 (HPRD) [PMID 9311784]; H3-4 (BioGRID) [PMID 17884155, 20850016]; MED26 (IntAct/BioGRID) [PMID 21729782]; MTUS2 (IntAct/BioGRID) [PMID 25416956, 31515488, 32296183]; NAF1 (IntAct/BioGRID) [PMID 26496610]; NLRP2 (IntAct/BioGRID) [PMID 26496610]; PARP1 (BioGRID) [PMID 17643375]; PFKL (BioGRID) [PMID 17643375]; POLR1A (BioGRID) [PMID 17643375]; SMARCC2 (BioGRID) [PMID 17643375]; SPATA25 (BioGRID) [PMID 33961781]; STK3 (IntAct/BioGRID) [PMID 32707033]; TAF1 (DIP/BioGRID) [PMID 17643375, 23292512, 29111974, 31753913]; TAF10 (IntAct/DIP/BioGRID/HPRD) [PMID 7729427, 11438666, 22939629, 23292512]; TAF11 (BIND/IntAct/DIP/BioGRID/HPRD) [PMID 7729427, 9695952, 23292512, 29111974]; TAF12 (BioGRID/HPRD) [PMID 11438666, 33961781]; TAF15 (BioGRID/HPRD) [PMID 9488465]; TAF2 (BioGRID) [PMID 17643375]; TAF3 (DIP/BioGRID/HPRD) [PMID 11438666, 23292512, 33961781]; TAF4 (DIP/BioGRID) [PMID 17643375, 22939629, 23292512]; TAF5 (DIP/BioGRID) [PMID 17643375, 22939629, 23292512]; TAF6 (DIP/BioGRID) [PMID 17643375, 23292512]; TAF7 (DIP/BioGRID/HPRD) [PMID 11438666, 23292512, 29111974].
TAF13 interacts with TAF7L (IntAct/BioGRID) [PMID 17643375, 28514442, 33961781]; TAF8 (IntAct/DIP/BioGRID) [PMID 17375202, 23292512, 28514442, 33961781]; TAF9 (BioGRID) [PMID 17643375, 22939629]; TAF9B (BioGRID) [PMID 17643375]; TBP (DIP/BioGRID/HPRD) [PMID 7729427, 11438666, 19240132, 22939629, 23292512, 29111974]; XPO1 (BioGRID) [PMID 26673895].
TAF13 is in a complex with ATXN7 (CORUM) [PMID 10591645]; GTF2A1 (CORUM) [PMID 2247058]; GTF2A2 (CORUM) [PMID 2247058]; GTF2B (CORUM) [PMID 2247058]; KAT2A (CORUM) [PMID 10591645]; SF3B3 (CORUM) [PMID 10591645]; SUPT3H (CORUM) [PMID 10591645]; TADA3 (CORUM) [PMID 10591645]; TAF1 (IntAct/CORUM) [PMID 2247058, 7729427, 8858156, 8890175, 9603525, 9695952 and 11 more]; TAF10 (IntAct/CORUM) [PMID 2247058, 7729427, 8858156, 8890175, 9603525, 9695952 and 11 more]; TAF11 (IntAct/CORUM) [PMID 2247058, 7729427, 8858156, 8890175, 9603525, 9695952 and 11 more]; TAF12 (IntAct/CORUM) [PMID 2247058, 7729427, 8858156, 8890175, 9603525, 9695952 and 11 more]; TAF15 (CORUM) [PMID 8890175]; TAF2 (IntAct/CORUM) [PMID 2247058, 9695952, 10591645, 12237304, 14681455, 16531235 and 6 more]; TAF3 (IntAct/CORUM) [PMID 2247058, 9695952, 12237304, 14681455, 16531235, 19308322 and 5 more]; TAF4 (IntAct/CORUM) [PMID 2247058, 7729427, 8858156, 8890175, 9603525, 9695952 and 11 more]; TAF4B (IntAct/CORUM) [PMID 8858156, 9695952, 12237304, 14681455, 16531235, 19308322 and 5 more]; TAF5 (IntAct/CORUM) [PMID 2247058, 7729427, 8858156, 8890175, 9603525, 9695952 and 11 more]; TAF5L (CORUM) [PMID 10591645]; TAF6 (IntAct/CORUM) [PMID 2247058, 7729427, 8858156, 8890175, 9603525, 9695952 and 11 more]; TAF6L (CORUM) [PMID 10591645]; TAF7 (IntAct/CORUM) [PMID 2247058, 7729427, 8858156, 8890175, 9603525, 9695952 and 11 more]; TAF8 (IntAct) [PMID 9695952, 12237304, 14681455, 16531235, 19308322, 23292512 and 4 more]; TAF9 (IntAct/CORUM) [PMID 2247058, 7729427, 8858156, 8890175, 9603525, 9695952 and 11 more]; TAF9B (CORUM) [PMID 15899866].
TAF13 is in a complex with TBP (IntAct/CORUM) [PMID 2247058, 7729427, 8858156, 8890175, 9603525, 9695952 and 11 more]; TRRAP (CORUM) [PMID 10591645].